Organism: Homo sapiens
Source: miEAA, GO Annotations indirect mature

microRNAs (45):
- hsa-let-7a-3p
- hsa-let-7a-5p
- hsa-let-7b-5p
- hsa-miR-122-5p
- hsa-miR-1237-5p
- hsa-miR-155-5p
- hsa-miR-183-5p
- hsa-miR-193b-3p
- hsa-miR-200a-5p
- hsa-miR-200b-5p
- hsa-miR-214-3p
- hsa-miR-28-5p
- hsa-miR-324-5p
- hsa-miR-3619-5p
- hsa-miR-365a-3p
- hsa-miR-365b-3p
- hsa-miR-4290
- hsa-miR-4323
- hsa-miR-4426
- hsa-miR-4433a-3p
- hsa-miR-4433b-3p
- hsa-miR-4443
- hsa-miR-4488
- hsa-miR-4514
- hsa-miR-4647
- hsa-miR-4662b
- hsa-miR-4690-3p
- hsa-miR-4692
- hsa-miR-4697-5p
- hsa-miR-4712-5p
- hsa-miR-4722-5p
- hsa-miR-5685
- hsa-miR-6165
- hsa-miR-6515-5p
- hsa-miR-6808-5p
- hsa-miR-6846-5p
- hsa-miR-6848-5p
- hsa-miR-6893-5p
- hsa-miR-6894-5p
- hsa-miR-7154-3p
- hsa-miR-761
- hsa-miR-765
- hsa-miR-766-5p
- hsa-miR-770-5p
- hsa-miR-940

microRNA set: citrate (Si)-synthase activity (GO:0004108)
